ZNF595 (zinc finger protein 595)
Homo sapiens, ChEA3 tissue library, cervix

Content: genes co-expressed with the factor in samples of this tissue

Co-expressed genes (300):
ZNF91 ZNF141 C3orf38 AKT3 ZNF551 MACC1 PLD5 HDAC9 ZNF271P SNAPC1 ZNF790 SLC8A1 SNX16 SOCS2 ANXA4 RHBDL2 NSUN3 ZFP30 RASSF6 INIP RPL21 ZDHHC20 CEP15 ZNF28 MYB
ZNF736 SENP7 HYCC1 RAB18 MREG ZNF486 CCNYL1 LGALS8 PGCKA1 RCAN3 MOB1A NRXN3 ZNF43 ZNF470 ARL13B AASDHPPT ZNF415 PLEKHO1 ZNF329 SREK1IP1 STEAP2 POPDC1 FRMD4A SCIMP SEPTIN7
C21orf91 GEMIN6 ZNF44 PRKAG2 ZNF257 CCDC186 MT1X NLRP2 FABP5 ZNF93 UBE2V1 ZNF583 VPS4B ROCK1 MORC3 THAP9 ZNF468 DNAJC3 CCND2 PRXL2C SYPL1 RNF14 ZNF528 KRAS ZNF22
ZNF969P GALNT4 PPM1K CCBE1 ZNF845 IFT57 ENTPD3 MRPS33 ZNF681 DNAJB14 SEC22A ZNF761 ZNF846 FAR2 ZNF345 ARK2N UBXN2A PARD6G OBI1 DDX25 RAP2C ARRDC4 CD40 SELENOW SLC52A3
MYLK4 LAP3 TMEM167A AC005154.7 ZNF566 CDH1 ZNF649 ARAP2 TAF1B PNRC2 RIOX2 INTS6L EPB41L5 ZNF525 GJB2 SLC25A34 TMCC3 SNRPB2 HMGB1 CLDND1 CTSH GM2A DLEC1 SYP ZNF724
CNTN1 OCLN FAM182B PTMAP2 JAK2 AP5M1 ERVMER34-1 EVI5 TCEAL3 ZNF737 MAP9 CA2 SMIM26 ZNF256 SIRPA STAM2 SQOR SIRPB2 ZNF816 ZNF829 IL1RAP BEND7 ZNF699 SELENOT ATG5
ENPP4 ZNF354A RAB21 XRN2 SUSD6 ESF1 FHOD3 MAL2 HMGN2P46 RBIS CR1 NRIP3 CLCA3P ZNF418 CYLD METTL5 GJB6 PARP11 RALA MOB3B AMZ2 IFT74 AL353898.1 INTS12 ICA1
ZNF600 PLEKHF2 ABTB3 ZNF433 IMPA1 PLGRKT CD274 ZHX2 AC008132.13 ZNF542P SAMD5 MNAT1 B3GNT5 IRAK3 RP11-483K5.2 STK17B SYNE4 BACH2 RP11-255H23.2 ZNF107 HBS1L SGMS2 TTC39B MTSS1 CTD-2583A14.9
HDX UFM1 CNOT6L ZUP1 ABRACL TRMT10C CSTA ULBP2 SCEL SPOPL DUSP6 DPY19L4 CYRIB CIART TIAL1 ZNF654 AC007272.3 TICAM2 ABI1 ZNF625 MTMR6 FOXA2 IKZF3 UBE2N SMIM3
SH3YL1 SYNJ2BP-COX16 ZNF518B SUMO2 LARP7 ELF1 APOBEC3G GPBP1 ADRA1A KBTBD8 POLR2K PLBD1 RPL17 HSD17B3 ZNF90 PTAFR AREG PAK3 CDC42EP3 CALM1 UCHL3 PDCD6IPP2 ANKRD19P RP11-1035H13.3 CWC22
CXorf49 CXorf49B ATP5F1EP2 KCNE3 ZNF721 FEZ1 GIMAP5 ZNF701 ACER3 LAT SYK ARPC2 SLC6A11 TBC1D23 UBASH3B TAF3 ZNF273 LIG4 MB21D2 INPP4B SGTB SLIRP MRPS31 TMEM170A APOBEC3F
ZNF766 INHBA TMEM265 SLCO5A1 IPO5P1 ZFP82 PHACTR2 RAB7B MT1F ANO1 APBA2 ZNF253 PTMAP5 LY75-CD302 KIF3A ENTPD1 CENPC ZNF702P TTC5 FOXD1 ZNF718 RP11-761N21.2 ANKRD20A1 SFR1 CALHM6
